Organism: Mus musculus
Source: MSigDB 2026.2.Mm, GO molecular function

Members (60):
Abca1, Abca12, Abca2, Abca3, Abca4, Abca7, Abcb1a, Abcb1b, Abcb4, Abcg1, Ano3, Ano4, Ano6, Ano7, Ano9, Atg9a, Atg9b, Atp10a, Atp10b, Atp11a, Atp11b, Atp11c, Atp8a1, Atp8a2, Atp8b1,
Atp8b2, Atp8b3, Atp8b4, Atp8b5, Atp9a, Atp9b, Clptm1l, Mfsd2a, Mfsd2b, Pctp, Pitpna, Pitpnb, Pitpnm1, Pitpnm2, Plscr1, Plscr1l1, Plscr2, Plscr3, Plscr4, Plscr5, Ptch1, Rft1, Serinc2, Serinc3, Serinc5,
Spns2, Tmem30a, Tmem30b, Tmem41b, Tmem63b, Vdac2, Vmp1, Xkr4, Xkr8, Xkr9

Set: GOMF_INTRAMEMBRANE_LIPID_CARRIER_ACTIVITY
intramembrane lipid carrier activity
Exact source: GO:0140303
